Organism: Escherichia coli K-12
Source: Gene Ontology annotations
Aspect: biological process
Evidence codes: IDA direct assay

Genes annotated directly (1):
- ybiA (N-glycosidase YbiA): acts upstream of or within, IDA PMID:25431972

Further genes annotated to more specific terms (11):
yqfB, cdd, deoD, rihA, add, xapA, deoC, mtn, udp, rihC, rihB

GO term: nucleobase-containing small molecule catabolic process
The chemical reactions and pathways resulting in the breakdown of a nucleobase-containing small molecule: a nucleobase, a nucleoside, or a nucleotide.
Identifier: GO:0034656
Synonyms: nucleobase, nucleoside and nucleotide breakdown; nucleobase, nucleoside and nucleotide catabolism; nucleobase, nucleoside and nucleotide degradation
Parent terms: is a nucleobase-containing compound catabolic process; is a small molecule catabolic process; is a nucleobase-containing small molecule metabolic process
Child terms with annotated genes: nucleoside catabolic process (11)
